Organism: Schizosaccharomyces pombe
Source: PomBase single-locus phenotype annotations

Genes whose perturbation gives this phenotype (10):
- cdc13 (G2/M B-type cyclin Cdc13): cdc13+ (wild_type, Knockdown, Flow cytometry data) PMID:12419251
- cdc2 (cyclin-dependent protein kinase Cdk1/Cdc2): cdc2-33 (amino_acid_mutation, Not assayed or wild type, Chromatin immunoprecipitation experiment) PMID:21518960
- cdc20 (DNA polymerase epsilon catalytic subunit Cdc20): cdc20-ct1 (amino_acid_mutation, Not assayed or wild type, Chromatin immunoprecipitation experiment) PMID:22718908; cdc20-deltaN (partial_amino_acid_deletion, Not assayed or wild type, Chromatin immunoprecipitation experiment) PMID:22718908; cdc20-AID (fusion_or_chimera, Knockdown, Chromatin immunoprecipitation experiment) PMID:22718908
- cdc45 (DNA replication pre-initiation complex subunit Cdc45): sna41-goa1 (unknown, Not assayed or wild type, Chromatin immunoprecipitation experiment) PMID:21518960
- dpb2 (DNA polymerase epsilon catalytic subunit B Dpb2): dpb2-AID (fusion_or_chimera, Knockdown, Chromatin immunoprecipitation experiment) PMID:22718908
- hsk1 (Dbf4(Dfp1)-dependent protein kinase Hsk1): hsk1-89 (amino_acid_mutation, Not assayed or wild type, Chromatin immunoprecipitation experiment) PMID:21518960
- mrc1 (claspin): mrc1delta (deletion, Chromatin immunoprecipitation experiment) PMID:21518960; mrc1-6A (amino_acid_mutation, Not assayed or wild type, Chromatin immunoprecipitation experiment) PMID:21518960
- orc2 (origin recognition complex subunit Orc2): orp2-T4A (amino_acid_mutation, Not assayed or wild type, Flow cytometry data) PMID:12419251
- rif1 (telomere length regulator Rif1): rif1delta (deletion, Chromatin immunoprecipitation experiment) PMID:22279046
- taz1 (telomere length regulator): taz1delta (deletion, Chromatin immunoprecipitation experiment) PMID:22279046

Phenotype: normal protein localization to chromatin at replication origin
A cell phenotype observed in the vegetative growth phase of the life cycle in which the localization of a protein to chromatin at replication origins is normal (i.e. indistinguishable from wild type).
Identifier: FYPO:0004962
Synonyms: normal protein localisation to chromatin at replication origin; normal protein localization to chromatin at replication origin during vegetative growth
Parent terms: is a normal protein localization to chromatin during vegetative growth
Child terms with annotated genes: normal protein localization to chromatin at late replication origin (1)
